vitamin transmembrane transporter activity
Gallus gallus, Gene Ontology annotations

Enables the transfer of a vitamin from one side of a membrane to the other.

Identifier: GO:0090482
Parent terms: is a transmembrane transporter activity
Child terms with annotated genes: folic acid transmembrane transporter activity (2); sodium-dependent multivitamin transmembrane transporter activity (1); biotin transmembrane transporter activity (2); L-ascorbic acid transmembrane transporter activity (1); pantothenate transmembrane transporter activity (1); thiamine transmembrane transporter activity (4); ABC-type vitamin B12 transporter activity (3); riboflavin transmembrane transporter activity (2); dehydroascorbic acid transmembrane transporter activity (5); retinol transmembrane transporter activity (3)
Aspect: molecular function
Evidence codes: IEA electronic annotation

Genes annotated directly: enables, IEA (7):
- SLC19A3 (solute carrier family 19 member 3)
- THT2L (thiamine transporter 2-like)
- SLC5A6 (solute carrier family 5 member 6)
- SLC19A1 (solute carrier family 19 member 1)
- GC (GC vitamin D binding protein)
- SLC19A2 (solute carrier family 19 member 2)
- LMBRD1 (LMBR1 domain containing 1)

Further genes annotated to more specific terms (15):
- ABCC1 (ATP binding cassette subfamily C member 1)
- RBP (riboflavin binding protein)
- SLC2A8 (solute carrier family 2 member 8)
- RBP4 (retinol binding protein 4)
- STRA6 (stimulated by retinoic acid 6)
- SLC52A3 (solute carrier family 52 member 3)
- SLC46A1 (solute carrier family 46 member 1)
- RBP4L (retinol binding protein 4 like)
- SLC2A2 (solute carrier family 2 member 2)
- A0A8V0ZCX9
- ABCD4 (ATP binding cassette subfamily D member 4)
- SLC25A19 (solute carrier family 25 member 19)
- SLC23A1 (solute carrier family 23 member 1)
- SLC2A14 (solute carrier family 2 member 14)
- SLC27A1 (solute carrier family 27 member 1)
